# mitochondrial outer membrane translocase complex

Organism: Aspergillus nidulans FGSC A4
Source: Gene Ontology annotations
Aspect: cellular component
Evidence codes: IBA biological aspect of ancestor; IEA electronic annotation

A large complex of the mitochondrial outer membrane that mediates transport of proteins into all mitochondrial compartments.

Genes annotated directly (6):
- ANIA_00559 (TOM complex receptor protein TOM20): part of, IBA; IEA
- ANIA_01105 (mitochondrial import receptor subunit TOM22): part of, IBA; IEA
- ANIA_09118 (putative TOM core complex subunit Tom6): part of, IEA
- ANIA_10159 (uncharacterized protein): part of, IBA
- ANIA_10828 (mitochondrial import receptor subunit TOM7): part of, IEA
- tom40 (TOM complex pore protein TOM40): part of, IBA; IEA

Further genes annotated to more specific terms (4):
- ANIA_00657 (putative mitochondrial outer membrane protein (Sam35))
- ANIA_03803 (glutathione S-transferase family protein)
- mdmB (protein mdmB)
- sam50 (SAM complex subunit SAM50)

Identifier: GO:0005742
Synonyms: mitochondrion outer membrane translocase complex
Parent terms: is a outer mitochondrial membrane protein complex
Child terms with annotated genes: SAM complex (4)
